GO0032584 growth cone membrane
Mus musculus, miEAA, miRWalk GO mature

microRNAs (8):
- mmu-miR-149-5p
- mmu-miR-15a-5p
- mmu-miR-181a-5p
- mmu-miR-190a-5p
- mmu-miR-340-5p
- mmu-miR-34b-5p
- mmu-miR-7b-5p
- mmu-miR-9-5p
